Organism: Homo sapiens
Source: miEAA, miRPathDB GO Biological process mature

microRNAs (7):
hsa-miR-200b-3p, hsa-miR-133a-3p, hsa-miR-185-5p, hsa-miR-200c-3p, hsa-miR-92a-2-5p, hsa-miR-218-5p, hsa-miR-133b

microRNA set: establishment of epithelial cell apical/basal polarity
